Relations of Homo sapiens TMEM35B in curated interaction databases, through Pathway Commons

TMEM35B interacts with CRYBG1 (BioGRID) [PMID 33961781]; CSNK1E (BioGRID) [PMID 33961781]; DSG4 (BioGRID) [PMID 33961781]; DUSP14 (BioGRID) [PMID 33961781]; H1-5 (BioGRID) [PMID 33961781]; H2AC20 (BioGRID) [PMID 33961781]; LRRC15 (BioGRID) [PMID 33961781]; RPN1 (BioGRID) [PMID 34079125]; RPN2 (BioGRID) [PMID 34079125]; SELENBP1 (BioGRID) [PMID 33961781]; TCTN2 (IntAct/BioGRID) [PMID 26638075]; TCTN3 (IntAct/BioGRID) [PMID 26638075]; TRIM13 (BioGRID) [PMID 33961781]; VKORC1 (BioGRID) [PMID 21103663]; VSIG8 (BioGRID) [PMID 33961781].